Organism: Saccharomyces cerevisiae S288C
Source: Gene Ontology annotations
Aspect: biological process
Evidence codes: IMP mutant phenotype

Genes annotated directly (1):
- GLE2 (RNA export factor GLE2): involved in, IMP PMID:15210706

GO term: regulation of mRNA export from nucleus in response to heat stress
Any process that modulates the frequency, rate or extent of mRNA export from nucleus in response to heat stress.
Identifier: GO:2000728
Synonyms: regulation of mRNA export from cell nucleus during heat stress
Parent terms: is a regulation of mRNA export from nucleus; is a regulation of cellular response to heat
Regulates: regulates mRNA export from nucleus in response to heat stress
